glomerulus vasculature development (GO:0072012)
Rattus norvegicus, miEAA, GO Annotations indirect mature

microRNAs (1):
- rno-miR-21-5p
